# DIBUTYLTIN DICHLORIDE CTD 00001008

Organism: Homo sapiens
Source: Enrichr library DSigDB
Set type: genes related to a drug: targets, kinase assay hits, perturbation signatures and literature links
Resource: http://tanlab.ucdenver.edu/DSigDB/DSigDBv1.0/

Genes (20):
DNAJB4, HSPA1B, SRD5A2, AR, HSPB1, SRD5A1, HSPA6, ESR1, HSPH1, NFE2L2, SLC7A11, PPARD, NR3C1, CYP19A1, CD84, VDR, ZBED8, DNAJB1, HSD17B1, RXRA
